# Molecular layer interneuron type 1 cell (MLI1 cell), Cerebellum

Organism: Mus musculus
Source: CellMarker 2.0
Tissue: Cerebellum
Condition: normal

Marker genes (3):
- Prkcd (protein kinase C, delta): experiment (PMID 34616064)
- Ptprk (protein tyrosine phosphatase receptor type K): experiment (PMID 34616064)
- Sorcs3 (sortilin-related VPS10 domain containing receptor 3): experiment (PMID 34616064)

Papers: A transcriptomic atlas of mouse cerebellar cortex comprehensively defines cell types. Nature 2021 (PMID 34616064)
